Relations of Homo sapiens RAB25 in curated interaction databases, through Pathway Commons

RAB25 interacts with ACBD3 (BioGRID) [PMID 37232246]; ACVR1 (BIND/HPRD) [PMID 15761153]; ADAM19 (BioGRID) [PMID 37232246]; ADAM9 (BioGRID) [PMID 37232246]; AGR2 (BioGRID) [PMID 30575818]; AKAP1 (BioGRID) [PMID 37232246]; AKAP10 (BioGRID) [PMID 37232246]; ALDH3A2 (BioGRID) [PMID 37232246]; ANTXR1 (BioGRID) [PMID 37232246]; ANTXR2 (BioGRID) [PMID 37232246]; AP2S1 (BioGRID) [PMID 17353931]; APBB2 (BioGRID) [PMID 37232246]; APPL2 (BioGRID) [PMID 37232246]; ARFGAP1 (BioGRID) [PMID 37232246]; ARFGAP3 (BioGRID) [PMID 37232246]; ARFIP1 (BioGRID) [PMID 37232246]; ARHGAP1 (BioGRID) [PMID 37232246]; ARHGAP12 (BioGRID) [PMID 37232246]; ARHGDIA (BioGRID) [PMID 37232246]; ARHGDIB (BioGRID) [PMID 37232246]; ARL13B (BioGRID) [PMID 37232246]; ARPC1B (BioGRID) [PMID 37232246]; ARSA (BioGRID) [PMID 33961781]; ATP1A1 (BioGRID) [PMID 37232246]; ATP4A (BioGRID) [PMID 17255364].
RAB25 interacts with BLTP3B (BioGRID) [PMID 37232246]; BMPR1B (BIND/HPRD) [PMID 15761153]; BNIP2 (BioGRID) [PMID 37232246]; C9orf72 (BioGRID) [PMID 27103069]; CACYBP (BioGRID) [PMID 37232246]; CANT1 (BioGRID) [PMID 37232246]; CAPG (BioGRID) [PMID 37232246]; CAPZB (BioGRID) [PMID 37232246]; CCDC43 (BioGRID) [PMID 37232246]; CCDC47 (BioGRID) [PMID 37232246]; CCN1 (BioGRID) [PMID 37232246]; CCT4 (BioGRID) [PMID 37232246]; CD44 (BioGRID) [PMID 37232246]; CDC37 (BioGRID) [PMID 37232246]; CDK15 (IntAct/BioGRID) [PMID 28514442, 33961781]; CDK7 (BioGRID) [PMID 36042349]; CDKAL1 (BioGRID) [PMID 37232246]; CDV3 (BioGRID) [PMID 37232246]; CEMIP2 (BioGRID) [PMID 37232246]; CHML (BioGRID) [PMID 37232246]; CISD2 (BioGRID) [PMID 37232246]; CLIC4 (BioGRID) [PMID 37232246]; CLINT1 (BioGRID) [PMID 37232246]; CNDP2 (BioGRID) [PMID 37232246]; CNN3 (BioGRID) [PMID 37232246].
RAB25 interacts with COMMD5 (BioGRID) [PMID 33961781]; CPNE3 (BioGRID) [PMID 37232246]; CRACR2A (BioGRID) [PMID 37232246]; CRIP2 (BioGRID) [PMID 37232246]; CROCC (BioGRID) [PMID 37232246]; CSRP1 (BioGRID) [PMID 37232246]; CTNND1 (BioGRID) [PMID 37232246]; CTTN (BioGRID) [PMID 37232246]; D2HGDH (IntAct) [PMID 17353931]; DCBLD2 (BioGRID) [PMID 37232246]; DLG1 (BioGRID) [PMID 37232246]; DNM1L (BioGRID) [PMID 37232246]; DSC2 (BioGRID) [PMID 37232246]; DSG2 (BioGRID) [PMID 37232246]; ECE1 (BioGRID) [PMID 37232246]; EFHD2 (BioGRID) [PMID 37232246]; EGFR (BioGRID) [PMID 37232246]; EHBP1 (BioGRID) [PMID 37232246]; EHD1 (BioGRID) [PMID 37232246]; EHD4 (BioGRID) [PMID 37232246]; EIF3G (BioGRID) [PMID 37232246]; EMD (BioGRID) [PMID 37232246]; ENTPD2 (BioGRID) [PMID 33961781]; EPB41 (BioGRID) [PMID 37232246]; EPHA2 (BioGRID) [PMID 37232246].
RAB25 interacts with ESR2 (BioGRID) [PMID 29509190]; ESYT1 (BioGRID) [PMID 37232246]; EXOC3 (BioGRID) [PMID 37232246]; EXOC5 (BioGRID) [PMID 37232246]; FAM91A1 (BioGRID) [PMID 37232246]; FILIP1L (BioGRID) [PMID 37232246]; FLOT1 (BioGRID) [PMID 37232246]; FLOT2 (BioGRID) [PMID 37232246]; FMNL1 (BioGRID) [PMID 37232246]; FRS2 (BioGRID) [PMID 37232246]; GDI2 (BioGRID) [PMID 37232246]; GORASP2 (BioGRID) [PMID 37232246]; GOT1 (BioGRID) [PMID 33961781]; GPR176 (BioGRID) [PMID 37232246]; GPRC5A (BioGRID) [PMID 37232246]; GPRIN1 (BioGRID) [PMID 37232246]; GRIPAP1 (BioGRID) [PMID 37232246]; GSN (BioGRID) [PMID 37232246]; HEG1 (BioGRID) [PMID 37232246]; HNRNPL (BioGRID) [PMID 28611215]; HNRNPUL1 (BioGRID) [PMID 37232246]; HUS1B (BioGRID) [PMID 33961781]; IGF2R (BioGRID) [PMID 37232246]; IL6ST (BioGRID) [PMID 37232246]; ILDR2 (BioGRID) [PMID 37232246].
RAB25 interacts with ITGA2 (BioGRID) [PMID 37232246]; ITGA6 (BioGRID) [PMID 37232246]; ITGB1 (BioGRID/HPRD) [PMID 17925226, 37232246]; ITGB5 (BioGRID) [PMID 37232246]; KANK2 (BioGRID) [PMID 37232246]; KIRREL1 (BioGRID) [PMID 37232246]; KPTN (BioGRID) [PMID 17353931]; LDHA (BioGRID) [PMID 37232246]; LDHB (BioGRID) [PMID 37232246]; LEMD3 (BioGRID) [PMID 37232246]; LNPEP (BioGRID) [PMID 37232246]; LRBA (BioGRID) [PMID 37232246]; LRP8 (BioGRID) [PMID 37232246]; LRRFIP1 (BioGRID) [PMID 37232246]; LYPLA2 (BioGRID) [PMID 37232246]; MAVS (BioGRID) [PMID 37232246]; MCAM (BioGRID) [PMID 37232246]; MED31 (HPRD) [PMID 11591653]; MGARP (BioGRID) [PMID 33961781]; MME (BioGRID) [PMID 37232246]; MTDH (BioGRID) [PMID 37232246]; MUC19 (BioGRID) [PMID 37232246]; MYO5B (IntAct/BioGRID/HPRD) [PMID 11408590, 17507647, 32296183]; NAP1L4 (BioGRID) [PMID 37232246]; NCK1 (BioGRID) [PMID 37232246].
RAB25 interacts with NECTIN2 (BioGRID) [PMID 37232246]; NECTIN3 (BioGRID) [PMID 37232246]; NHERF1 (BioGRID) [PMID 37232246]; NHERF2 (BioGRID) [PMID 37232246]; NIBAN1 (BioGRID) [PMID 37232246]; NIBAN2 (BioGRID) [PMID 37232246]; NOTCH2 (BioGRID) [PMID 37232246]; NUDC (BioGRID) [PMID 37232246]; NUDCD3 (BioGRID) [PMID 37232246]; NUMB (BioGRID) [PMID 37232246]; NUMBL (BioGRID) [PMID 37232246]; OCIAD1 (BioGRID) [PMID 37232246]; OCRL (BioGRID) [PMID 37232246]; OPTN (BioGRID) [PMID 24056041]; OR2A4 (BioGRID) [PMID 33961781]; OSBPL11 (BioGRID) [PMID 37232246]; OSBPL9 (BioGRID) [PMID 37232246]; PCMT1 (BioGRID) [PMID 37232246]; PDE4DIP (IntAct/BioGRID) [PMID 28514442, 33961781]; PDLIM5 (BioGRID) [PMID 37232246]; PDXDC1 (BioGRID) [PMID 37232246]; PEAK1 (BioGRID) [PMID 37232246]; PEAR1 (BioGRID) [PMID 37232246]; PGAM1 (BioGRID) [PMID 37232246]; PGRMC2 (BioGRID) [PMID 37232246].
RAB25 interacts with PHACTR4 (BioGRID) [PMID 37232246]; PKIG (IntAct/BioGRID) [PMID 17353931]; PLCB4 (BioGRID) [PMID 37232246]; PLEKHO2 (BioGRID) [PMID 37232246]; PODXL (BioGRID) [PMID 37232246]; PPFIBP1 (BioGRID) [PMID 37232246]; PPP1R37 (BioGRID) [PMID 37232246]; PPP2R2B (BioGRID) [PMID 33961781]; PTK2 (BioGRID) [PMID 37232246]; PTPN1 (BioGRID) [PMID 37232246]; PTPN11 (BioGRID) [PMID 37232246]; PTPRJ (BioGRID) [PMID 37232246]; RAB11A (IntAct/BioGRID) [PMID 28514442, 33961781]; RAB11B (IntAct/BioGRID) [PMID 26186194, 28514442, 33961781]; RAB11FIP1 (BioGRID) [PMID 11495908, 37232246]; RAB11FIP2 (IntAct/BioGRID) [PMID 11481332, 11495908, 32296183, 37232246]; RAB11FIP3 (BioGRID/HPRD) [PMID 11481332, 11495908]; RAB11FIP5 (BioGRID/HPRD) [PMID 11481332, 11495908, 24056041, 37232246]; RAB14 (BioGRID) [PMID 37232246]; RAB1A (BioGRID) [PMID 37232246]; RAB3B (BioGRID) [PMID 37232246]; RAB4A (BioGRID) [PMID 37232246]; RAB7A (BioGRID) [PMID 37232246]; RABEP1 (BioGRID) [PMID 37232246]; RABGAP1 (BioGRID) [PMID 37232246].
RAB25 interacts with RABGAP1L (BioGRID) [PMID 37232246]; RABL6 (BioGRID) [PMID 37232246]; RAI14 (BioGRID) [PMID 37232246]; RAN (BioGRID) [PMID 37232246]; RANGAP1 (BioGRID) [PMID 37232246]; RAP1B (BioGRID) [PMID 37232246]; RCC2 (BioGRID) [PMID 37232246]; RELCH (BioGRID) [PMID 37232246]; RNF123 (BioGRID) [PMID 29676528]; RPL11 (BioGRID) [PMID 37232246]; RPS15A (BioGRID) [PMID 37232246]; RPS6KC1 (BioGRID) [PMID 37232246]; RTN4 (BioGRID) [PMID 37232246]; RUFY1 (BioGRID) [PMID 37232246]; SCAMP1 (BioGRID) [PMID 37232246]; SCYL2 (BioGRID) [PMID 37232246]; SCYL3 (BioGRID) [PMID 37232246]; SDCBP (BioGRID) [PMID 37232246]; SEMA4C (BioGRID) [PMID 37232246]; SH3BP5L (IntAct/BioGRID) [PMID 32296183, 37232246]; SH3GL1 (BioGRID) [PMID 37232246]; SHC1 (BioGRID) [PMID 37232246]; SINHCAF (IntAct/BioGRID) [PMID 28514442, 33961781]; SLC16A3 (BioGRID) [PMID 37232246]; SLC1A5 (BioGRID) [PMID 37232246].
RAB25 interacts with SLC38A1 (BioGRID) [PMID 37232246]; SLC3A2 (BioGRID) [PMID 37232246]; SLC6A15 (BioGRID) [PMID 37232246]; SMAD4 (BIND/HPRD) [PMID 15761153]; SMAP1 (BioGRID) [PMID 37232246]; SMCR8 (BioGRID) [PMID 37232246]; SMURF2 (BIND/HPRD) [PMID 15761153]; SNAP23 (BioGRID) [PMID 37232246]; SNAP29 (BioGRID) [PMID 37232246]; SNX1 (BioGRID) [PMID 37232246]; SNX2 (BioGRID) [PMID 37232246]; SNX3 (BioGRID) [PMID 37232246]; SNX6 (BioGRID) [PMID 37232246]; SOX2 (BioGRID) [PMID 34732716]; SPRY4 (BioGRID) [PMID 37232246]; SRRT (BioGRID) [PMID 33961781]; SSH3 (BioGRID) [PMID 37232246]; ST6GALNAC6 (BioGRID) [PMID 33961781]; STBD1 (BioGRID) [PMID 37232246]; STEAP3 (BioGRID) [PMID 37232246]; STK10 (BioGRID) [PMID 37232246]; STK38 (BioGRID) [PMID 37232246]; STX10 (BioGRID) [PMID 37232246]; STX12 (BioGRID) [PMID 37232246]; STX17 (BioGRID) [PMID 33961781].
RAB25 interacts with STX5 (BioGRID) [PMID 37232246]; STX6 (BioGRID) [PMID 37232246]; STX7 (BioGRID) [PMID 37232246]; SUGT1 (BioGRID) [PMID 37232246]; SWAP70 (BioGRID) [PMID 37232246]; SYNE1 (BioGRID) [PMID 37232246]; SYNE2 (BioGRID) [PMID 37232246]; SYNRG (BioGRID) [PMID 37232246]; TACC1 (BioGRID) [PMID 37232246]; TAF7 (BioGRID) [PMID 37232246]; TAGLN2 (BioGRID) [PMID 37232246]; TBC1D15 (BioGRID) [PMID 37232246]; TBC1D22B (BioGRID) [PMID 37232246]; TBC1D2B (BioGRID) [PMID 37232246]; TBC1D5 (BioGRID) [PMID 37232246]; TFRC (BioGRID) [PMID 37232246]; TGFBR1 (BIND/HPRD) [PMID 15761153]; TIPRL (BioGRID) [PMID 37232246]; TM9SF1 (HPRD) [PMID 11495908]; TMF1 (BioGRID) [PMID 37232246]; TMOD3 (BioGRID) [PMID 37232246]; TMPO (BioGRID) [PMID 37232246]; TPD52L2 (BioGRID) [PMID 37232246]; TRIP11 (BioGRID) [PMID 37232246]; TSC1 (BioGRID) [PMID 37232246].
RAB25 interacts with TWF1 (BioGRID) [PMID 37232246]; UBXN4 (BioGRID) [PMID 37232246]; VAMP3 (BioGRID) [PMID 37232246]; VAPB (BioGRID) [PMID 37232246]; VAT1 (BioGRID) [PMID 37232246]; VPS51 (BioGRID) [PMID 37232246]; VPS8 (BioGRID) [PMID 37232246]; VRK2 (BioGRID) [PMID 37232246]; WASHC2A (BioGRID) [PMID 37232246]; WDR44 (BioGRID) [PMID 37232246]; YES1 (BioGRID) [PMID 37232246]; YKT6 (BioGRID) [PMID 37232246]; ZC3HAV1 (BioGRID) [PMID 37232246]; ZDHHC5 (BioGRID) [PMID 37232246]; ZFYVE16 (BioGRID) [PMID 37232246].